Gene set: Coccidioidomycosis
Species: Homo sapiens
Database: Harmonizome dataset DISEASES Text-mining Gene-Disease Association Evidence Scores 2025
Description: A primary systemic mycosis that results_in systemic fungal infection, has_material_basis_in Coccidioides immitis, transmitted_by airborne spores and has_symptom conjunctivitis, has_symptom arthritis, has_symptom chest pain and results_in_formation_of skin nodules. (Human Disease Ontology, DOID_13450)
Set type: disease
Association: gene-disease associations from automated text-mining of biomedical literature
Measurement: association by text-mining

Genes (121):
CLEC7A, CLEC6A, IFNG, CD4, CARD9, AMN1, CYP51A1, IL12RB1, PEX19, PIGW, STAT1, IL17A, IFNGR1, TNF, CHIT1, CLEC4E, CD8A, CRP, IL10, IL17RA, CD101, IL4, CLEC4D, CSF2, IL22,
IL6, CHIA, DHODH, IL2, ALB, TLR2, IL1B, IL17F, DOCK8, IFNGR2, STAT3, CYP3A4, IL5, MYD88, ZNF341, RABAC1, CABP1, IL17RC, IL1A, DUOXA1, NELFCD, TYK2, IL1R1, CYBB, RORC,
CD209, CYP2C19, IFNA1, AIRE, TLR4, SYK, PPIG, ACE, GATA2, JAK1, HTN3, IL13, EMB, NCF4, CLEC1A, CD40LG, CSF3, MBL2, MALT1, PLB1, PRTN3, IL23A, GPT, MPO, ADA,
CD40, BCL10, KCNB1, GBA2, RAG2, TRAF3IP2, NCF2, GPR85, PTX3, CTPS1, CFP, ITGB2, ICAM3, HSPD1, CYP2C9, IRF8, CYBA, JAK2, CANX, CXCL8, NCF1, PLCG2, JAK3, STAT4, TLR9,
ATP12A, BTK, ATP4A, PGM3, FIBCD1, ITGAX, TNFRSF10A, POMC, PTH, TGFB1, CD80, DMAP1, POLR2B, FOXP3, CD19, ZNF2, PTPRC, PNRC1, HPD, CCL2, IFNB1
